Organism: Homo sapiens
Source: DisGeNET, all sources
Class: Finding

Score 0.3 or more (2):
- NPC1 (NPC intracellular cholesterol transporter 1)
- PDE8B (phosphodiesterase 8B)

Score 0.1 to 0.3 (28):
ATP2B3 GJB1 MAG MAPT PEX6 PRNP ALDH18A1 ATXN8OS SPG7 VAMP1 AP4M1 KMT2B AP4B1 AFG3L2 POLR3A AP4S1 ERLIN2 SPART SYNE1 AP4E1 RAB3GAP2 GLRX5 TDP1 ALS2 GBA2
SLC52A2 MARS2 ATXN8

Disease: Dysarthria, Spastic
UMLS: C0454596
